Abnormally straight spine
Homo sapiens, Human Phenotype Ontology gene annotations

The absence of the normal curvature of the vertebral column.

Identifier: HP:0100795
Parent terms: is a Abnormal curvature of the vertebral column

Genes with this phenotype in their diseases (1):
- HSPG2 (heparan sulfate proteoglycan 2): Schwartz-Jampel syndrome (ORPHA:800, occasional)
